# cerebellar Golgi cell to granule cell synapse

Organism: Bos taurus
Source: Gene Ontology annotations
Aspect: cellular component
Evidence codes: IEA electronic annotation

A synapse formed by a cerebellar Golgi cell synapsing on to a cerebellar granule cell.

Genes annotated directly (1):
- GABRA6 (gamma-aminobutyric acid type A receptor subunit alpha6): is active in, IEA

Identifier: GO:0099192
Parent terms: is a synapse
